4-aminobutyrate transaminase complex
Macaca mulatta, Gene Ontology annotations

A homodimeric protein complex that possesses 4-aminobutyrate transaminase activity.

Identifier: GO:0032144
Synonyms: ABAT complex; GABA transaminase complex; GABA-T complex
Parent terms: is a intracellular protein-containing complex; is a transferase complex
Aspect: cellular component
Evidence codes: IEA electronic annotation

Genes annotated directly (1):
- ABAT (4-aminobutyrate aminotransferase): part of, IEA
